Organism: Homo sapiens
Source: Enrichr library lncHUB lncRNA Co-Expression
Set type: genes whose expression correlates most with the named gene across public RNA-seq samples
Resource: https://amp.pharm.mssm.edu/lnchub/

Genes (100):
CYLC2, OR11A1, CLCN7, PROP1, ABCB5, TNFRSF14, WDFY1, GLMP, GMPR, FBXO7, GAPDHS, BCAS3, SHC4, PLOD3, SNX8, ALX1, BIRC7, FZD9, LZTS1, LRRN4CL, ZNF749, NYX, OR4K2, RENBP, PPT2-EGFL8,
TYRP1, KRTAP19-1, SLC35G3, NFKBIL1, C10orf90, OR9G1, RGS20, CAPN3, TFAP2A, PLD6, PMEL, RTTN, RAB38, TBC1D7, EDNRB, MITF, IRF4, LURAP1, TYR, HPS4, STK32A, SLC35G4, SLC6A15, OC90, VAT1,
PAX3, HPS5, CA14, CABLES1, PARVB, TAAR5, SGCD, TRIM51G, SLC45A2, PHACTR1, GOLGA6C, OR9Q1, SLC24A5, MFSD12, SPATA9, NSG1, MLANA, MMP17, ASB11, PRAME, GPR143, CHCHD6, CCDC171, EXTL1, OR5W2,
FAM178B, DKKL1, HACL2, CLN6, PPT2, EFCAB5, TSPAN10, KCNAB2, ANKRD54, TSPAN4, ACCSL, SDCBP, CDK2, DCT, TRIM51, PKNOX2, ROPN1B, MOK, ANXA5, ROPN1, PIR, CCDC179, TMEM225, AP1S2, SOX10

Set: LINC01486
